Organism: Danio rerio
Source: Alliance of Genome Resources disease annotations
Evidence codes: IEA electronic annotation

Associated genes (1):
- pus7 (pseudouridine synthase 7): implicated via orthology, IEA based on PUS7 (Hsa), Pus7 (Dme)

Disease: intellectual developmental disorder with abnormal behavior, microcephaly, and short stature
An autosomal recessive intellectual developmental disorder that is characterized by abnormal behavior, microcephaly, and short stature and that has material basis in homozygous mutation in the PUS7 gene on chromosome 7q22.
Identifier: DOID:0081265
Synonyms: IDDABS; IDDBAS
Parent terms: is a autosomal recessive intellectual developmental disorder; is a microcephaly; is a Dwarfism
